GO term: zeta DNA polymerase complex
Species: Bos taurus
Database: Gene Ontology annotations
Description: A heterodimeric DNA polymerase complex that catalyzes error-prone DNA synthesis in contexts such as translesion synthesis and double-stranded break repair. First characterized in Saccharomyces, in which the subunits are Rev3p and Rev7p; a third protein, Rev1p, is often associated with the polymerase dimer.
Identifier: GO:0016035
Parent terms: is a DNA polymerase complex
Aspect: cellular component
Evidence codes: IBA biological aspect of ancestor; IEA electronic annotation; ISS sequence or structural similarity

Genes annotated directly (2):
- MAD2L2 (mitotic arrest deficient 2 like 2): part of, IBA; IEA; ISS
- REV3L (REV3 like, DNA directed polymerase zeta catalytic subunit): part of, IEA; IBA
